ZNF497 (zinc finger protein 497)
Homo sapiens, ChEA3 tissue library, endocrine glands

Content: genes co-expressed with the factor in samples of this tissue

Co-expressed genes (300):
CFAP157 BRPF1 PRSS53 ZSCAN22 AC009517.2 SPRR2F TESK2 EMBP1 DNAJC1 C8orf34 TBL2 XRCC2 KLHL26 ZNF830 NBPF2P CCDC97 BDKRB1 FRAT2 MAD2L1BP FBXO33 MAGEA10 FLVCR1 POU5F1B ZNF799 MRPL32
ZNF14 CMTM1 ELOVL7 BAG4 EGLN2 NHSL1 ZSWIM6 SPDYE10 RP1-27O5.3 RPS15AP16 FSTL5 OXA1L GAGE1 RP11-367E12.4 FAM220CP MEX3B NBPF25P UGT2B15 USP36 AC005682.6 HNRNPMP1 RP11-587D21.1 SCGB2A1 PAGE5 DUSP10
GAGE2E RP11-259G18.2 SEPTIN12 RP11-448G4.2 RP11-2J18.1 FBXL2 RP11-618N24.1 RP3-415N12.1 SLC25A21 ZNF530 LHX5 MT1B RP11-347J14.4 EFHB YRDC GAGE12F GAGE12G RP5-1120P11.4 RP11-692N5.2 BRI3 AC254788.1 HMGB1P44 RP11-259P6.3 RP11-244N20.7 ZNF600
PKN2 CPA2 GAGE2A RP11-819M15.2 EDDM3B OR5AK1P HIGD1C RP3-509I19.1 TRAF6P1 CTD-2347I17.1 RP11-152F13.13 RNF138 RP11-47I22.4 RP11-107C16.2 CTD-2265D6.2 OR13G1 SAXO2 RPL23AP6 GAGE13 CTC-260E6.9 SUB1P3 BARHL1 MIIP PCMTD1P1 DYNLL1P6
HMGN2P3 MT2P1 RP11-126O22.10 WIPF2 SINHCAFP2 RPL11P5 KB-1562D12.3 NKX1-2 RPS27P27 RP11-534L6.3 RP11-269C4.1 AC105399.2 RP11-61G24.1 PTP4A1P4 RPL17P1 ATP5MGP5 HSPE1P1 RPF2P1 PGBD4P8 CTD-2014N11.1 NDUFB9P2 LGALS7 AC073055.2 HRK RP11-177A2.5
RAC1P3 RP11-507K13.6 YPEL1 RP11-256G5.1 CYCS KRTAP3-1 EIF3KP1 RP11-53I6.1 ARPC3P2 RP11-216N21.2 RPL38P4 ZNF625-ZNF20 GOLGA6L11P RPL23AP8 WFDC3 OR2J3 IL1RAPL1 RP11-323I15.3 RPL31P63 ZNF730 MT1HL1 YY1 FAM229A BUB3P1 C1QTNF2
SPRR2A RBMS1 HTR7P1 RPL31P33 SOAT2 VILL LPO RP11-283C24.2 KCTD9P1 PGAM3P RBMS1P1 MT1H SUPT4H1 PPIAP3 CXADR HSPB1P1 RP11-23F23.3 AC002429.5 SLC25A3P1 ZFP28 GRIN3B NDUFAF4P3 RP11-463H24.1 RCOR1 AC092642.1
ZNF433 LINC03042 SERTAD1 ORMDL2 SPRR2D RP11-241F15.7 PMS2P3 STON1-GTF2A1L PGBD1 ACKR4 MCM7 RP11-175P13.3 STRIP2 RP11-631M6.2 RP11-157L10.1 AP3M2 LRRC55 RP11-157G21.2 AP000797.2 KLRC1 RP11-299L17.1 SOCS4 RP11-448N11.2 SLC22A2 NDE1P2
RP11-1070B7.2 GPR3 MARCHF11 NCR3LG1 CH17-13I23.3 RP11-768G7.1 MAGEA2B MAGEA12 CTA-253N17.1 RABL2A RSBN1L PPIAP32 ZBTB8OSP2 HACD2 MAGEC2 TLCD4 FRG1 RPL18AP8 PPIAP6 ZNF317 PTGS2 ECT2L RP11-296O14.1 CRHR1 BTN2A3P
MAGEA3 RANP5 AC072061.2 LDHAL6CP MEX3D CXXC1P1 STRN4 FAM220BP RP11-476M19.1 RPL23AP80 CASP7 CSNK1E GDF5 RP11-460G11.2 MAGEA2 AMD1 LRRFIP1P1 ACRV1 RPL32P28 UQCRBP1 ZNF12 ARHGAP42 USP49 PHACTR2P1 WDR48
ADCY1 VCPKMT NAT2 FOXA3 OR4F3 SPINDOC ZNF578 GPNMB SNRPCP20 RP1-34B20.4 ZNF555 RP11-337A23.5 IL10 ZNF394 PRTN3 SERPINB2 FOXJ3 PSEN1 ZNF680P1 RPRD1B LIN52 RP11-671E7.1 HES4 BFAR THAP12P3
SLC39A5 ATAD5 NXT1 CFHR3 ZNF121 HIF1A CH17-125A10.1 CSAG1 SPDYE16 RPS15AP10 AC073091.2 ONECUT3 RPS6KA3 HDGFL1 RP11-30H9.1 SUCLA2P2 KB-1090H4.2 ZNF844 PWWP2A DNAJB5P1 H2AZ2 BAZ1B TRMT61A RPL23AP15 FAM86C2P
